Transcription factor: MYT1L (myelin transcription factor 1 like)
Species: Homo sapiens
Database: ChEA3 tissue library, cervix
Content: genes co-expressed with the factor in samples of this tissue

Co-expressed genes (300):
P2RX5-TAX1BP3, HYPK, RILPL2, SPRYD4, BEST1, MPLKIP, TMEM145, CHRNG, PARP8, ZNF394, DUSP1, BTBD18, SLA2, FAM86B3P, ST7L, CATSPERH, DNAAF1, ZNF426, NUP210L, H4C15, C12orf76, SH2D2A, PCDHGA1, THAP2, RRP8,
PINLYP, SURF1, CIDECP1, ZSCAN25, KCNJ18, WDR38, GARIN5B, ZNF79, AP4S1, PDE12, PTCD1, OPRD1, C1orf56, RP11-744K17.8, ZNF225, TMEM212, CFAP221, TIMM10B, RPS15AP11, C20orf144, COX19, ZNF7, PCDHB13, TMEM138, GGCX,
SEBOX, POLR2J3, NQO2, ZNF620, RP11-203M5.6, FEM1A, TRMT10B, MED9, CACNG8, FOS, CA14, CTD-2623H2.7, CSTF1, PSMD9, TMEM192, RP11-286N22.8, KHDC1, CTC-571O20.1, RP11-760D2.12, TRNAU1AP, C2orf81, SMIM12, KLB, ZC3H12A, GABPB1,
TRIM73, CYCSP2, COX6B2, SLC35E3, ALG1L13P, RP11-63K6.1, PAAF1, GLB1L3, TSPAN31, ZNF814, USP49, RP11-430L17.1, AC012314.19, MYL6BP1, RP11-697E2.6, AC073072.1, NSUN4, UNC13C, SYS1, METTL23, F2RL3, CLDN19, PTGDR2, SLC51A, LL0XNC01-138C3.2,
LSM8, ABLIM2, RP11-5P18.1, RPL7P30, NUCLEOLINP1, PRR3, ZNF226, A1BG, NME6, C21orf58, DNAJC7, ELOCP28, NENFP1, RP13-488H8.1, TPH2, IRF1, TTC7B, TTLL9, CTC-308K20.4, AC073065.3, DPY19L2P2, WDR83, CTC-370J7.1, CIMAP1A, CH17-472G23.2,
ZKSCAN5, SMIM7, SLC6A14, RPL7AP6, TRNT1, KCNJ12, RP11-10O17.1, SCNM1, RP13-122B23.9, TTC16, ZNF774, DOC2GP, RPL3L, MORN1, MOCS3, NTRK1, PABPC1P1, LINC03040, CTD-2522B17.8, RP11-745A24.1, MARCHF10, UQCC3, RP11-1017G21.3, RP11-98D18.7, RPL7AP65,
SLC10A1, USE1, TOGARAM2, MRNIP, TMEM140, ZNF665, MTRNR2L11, LLPH, OR8B9P, CAPS, DRC9, GPN2, LTO1, STK16, SCAND2P, TUBB1, DPRXP1, RP11-1109M24.12, RPS20P21, RPP14, AFG2A, ELMOD3, RP11-779O18.4, RP11-478H13.4, AP001187.11,
DPEP2, TESK2, AC019206.1, TGIF1, RP11-200A13.3, INO80C, PDZD7, C10orf55, NKIRAS2, ESCO2, ZNF576, TM2D3, LEAP2, NIFKP9, RP1L1, ZNF549, RP11-757C15.4, GMEB1, TMOD4, NAA11, CAND2, SLC22A4, DNM1P38, AC010522.1, AC073063.10,
ZNF530, INPP5D, MCF2L, RP11-386I23.1, ATP6V0A4, RBM4, MTRNR2L10, MTND1P9, RP11-408I18.9, JMJD6, TTLL13, VPS35L, ADGRE2, GOLGA8R, AC090958.1, CH17-38B12.4, WDR31, RPL31P47, RP3-522J7.5, RINL, LCMT2, MAP3K8, ING1, SNX32, ACBD7,
PCID2, ARL16, TMEM190, CHMP1B, HINFP, GSTZ1, MCF2L2, ALG11, RP1-261D10.1, RP11-505K9.3, ADAM24P, AKR7L, RENBP, RGS16, COA8, RP11-44F14.1, RPL29P14, ZNF713, RBM48, ZMYND19P1, RPL31P52, ARHGAP30, RP11-779O18.2, TMEM236, GINS4,
BRF2, NFKBIE, H1-12P, GNG7, LAT2, IL6, MTO1, PLEKHH1, ADGRD2, RP11-548K12.4, ZNF347, PXT1, C2orf42, DNTTIP2, USHBP1, MPPE1, FTLP8, GSTO2, VTI1A, SAG, ITGAE, DQX1, LEKR1, CLBA1, IL15,
HIGD1AP13, RMND5B, H4C7, RP11-480D4.4, AMT, ALPK1, H4C10P, TMEM95, ITK, MYRF, CTD-2521M24.4, SCARA5, ZNF789, MCTS2, BIRC7, CASP8, ZNF544, AP000662.9, HYKK, TMPOP2, PXYLP1, ZNF490, STKLD1, GADD45B, CEP44
